Organism: Mus musculus
Source: MSigDB 2026.2.Mm, GO biological process

Members (8):
Rab3a Rab11b Unc13b Syt4 Cadps P2rx7 Trim9 Baiap3

Gene list: GOBP_REGULATION_OF_DENSE_CORE_GRANULE_EXOCYTOSIS
regulation of dense core granule exocytosis
Exact source: GO:1905413
